type 1 diabetes mellitus 10
Rattus norvegicus, Rat Genome Database disease ontology annotations

A type 1 diabetes mellitus that has material basis in mutation of the IL2RA gene on chromosome 10p15.1.

Identifier: DOID:0110749
Synonyms: IDDM10; insulin-dependent diabetes mellitus 10; T1D10
Parent terms: is a type 1 diabetes mellitus
Evidence codes: ISO sequence orthology

Genes annotated directly (1):
- Il2ra (interleukin 2 receptor subunit alpha): ISO from CTD; ISO from OMIM; ISO from ClinVar PMID:28492532
